DNA/RNA hybrid binding
Gallus gallus, Gene Ontology annotations

Binding to a RNA/DNA hybrid.

Identifier: GO:0071667
Synonyms: RNA/DNA hybrid binding
Parent terms: is a nucleic acid binding
Aspect: molecular function
Evidence codes: IEA electronic annotation

Genes annotated directly: enables, IEA (5):
- POLR1A (RNA polymerase I subunit A)
- POLR1B (polymerase (RNA) I polypeptide B, 128kDa)
- POLR3A (RNA polymerase III subunit A)
- POLR3B (RNA polymerase III subunit B)
- PRIM2 (primase (DNA) subunit 2)
